Relations of Homo sapiens SOX2 in MSigDB transcription factor motif sets, through Pathway Commons

SOX2 has its expression controlled by CEBPA; ESR1; ETS1; FOXA1; FOXA2; FOXF2; FOXJ1; FOXJ2; FOXL1; FOXO1; FOXO4; FOXQ1; GABPA; GABPB2; GATA1; GATA4; GTF2A1; GTF2A2; GTF3A; HIF1A [PMID 25805230]; LEF1; MAF; MEF2A; MEIS1; MYOD1.
SOX2 has its expression controlled by NF1; POU2F1; REPIN1; RFX1; RUNX2; SOX5; SOX9; SP1; SRY; TFAP4.